microRNA set: negative regulation of programmed cell death
Species: Mus musculus
Database: miEAA, miRPathDB GO Biological process mature

microRNAs (3):
- mmu-miR-125b-2-3p
- mmu-miR-135a-5p
- mmu-miR-135b-5p
